Transcription factor: HOXD12 (homeobox D12)
Species: Homo sapiens
Database: ChEA3, Enrichr query co-occurrence library
Content: the 300 genes that most often appear with the factor in gene lists submitted for enrichment analysis

Co-occurring genes (291):
HOXD11 HOXD10 HOXD13 HOXD9 EVX2 HOXD8 SLC6A2 TBX4 GBX2 EN2 OSER1 TINAGL1 MSX2 PAX6 ZIC1 LHX1 SIM2 POU3F3 PAX3 PITX2 HOXB13 HOXD1 MAFB PITX1 HOXA5
EVX1 NR2E1 FOXD3 LMX1B HOXC6 HOXC10 NR2F2 AURKB LHX2 NR5A1 HOXA9 ONECUT2 TBR1 FOXA2 DLX2 DLX5 FOXC2 HOXC4 ONECUT1 NPPC NCOA3 EN1 MSX1 FOXB1 HOXA7
HOXA10 HOXB8 HOXD3 HOXA2 TWIST1 FEZF2 ALX4 HOXA13 HOXB3 TLX3 FOXA1 HOXB9 PAX9 PDHX HOXC8 MECOM SOX14 LHX8 FOXC1 PHOX2B UNCX TBX5 EBF2 SIX3 GATA3
TBX15 NEUROG2 SOX2 POU4F2 TBX2 OTX1 GATA4 ZIC2 BHLHE40 FOXG1 TBX1 PAX7 CDX2 SOX1 ISL1 GSX1 HOXB5 HOXC13 LPAR1 GFI1 DMRTA2 HOXB6 DLX1 HOXC11 LHX9
HOOK2 HOXD4 FOXD2 ZIC4 HIC1 HOXC12 NEUROD1 LEF1 BARHL2 FOXF2 FOXQ1 EGR1 HOXB2 FOS BARX1 SIX2 LHX5 HAND2 EMX2 PAX5 TBX3 VAX1 TFAP2B SIM1 SFRP2
DLX6 HOXA11 PAX2 HOXA3 ASCL2 TCF21 EBF1 GSC TFAP2A LMX1A SOX9 IRX2 NR2F1 ATF3 GATA6 SOX17 LBX1 PCDHGA5 SIX1 HOXC9 PAX1 MOCOS CACNA1A MNX1 SIX6
OTX2 EFNA2 HOXA6 DLX3 PRKRA EGR2 GLI2 ESR1 SHOX2 HOXA4 EOMES NRN1 OTP HMX1 OSR2 HHAT HMX2 TRPM2 NTN1 EGR3 CXCL10 HOXA1 ALDH1A2 HOXB7 POU4F1
PRPH TFAP2C WT1 POU3F2 HOXC5 PTP4A3 MEIS2 ACTA1 MEIS1 HES2 MRTFA TAC1 ISL2 ADRB1 HAND1 FOXD1 POU4F3 PDGFRA EBF3 DMRT2 FEV MEOX2 COL2A1 GDNF FOXE1
ZFHX3 LGALS12 IRF4 TBXT NR4A2 VSIG2 ADH7 FOXF1 PLPPR3 PRDM16 BARX2 PRDM14 ESRRG ELAVL2 HMX3 SCRT1 OLIG2 TLX1 INSM1 SP8 FGFR1 HNF1B GAD1 TLX2 NEUROG1
PCDH8 RUNX1 SATB2 PRDM13 IGF2 HOXB1 PTF1A LHFPL3 UBA2 OLIG3 WNT5A GHSR GSX2 FLI1 LGALSL PRDM1 SOX7 GBX1 CASZ1 SOX6 PCDHB16 TBX18 GATA2 MYOD1 NFIX
FOXL1 NR5A2 HLX SHH SP9 MELTF TAL1 IRX5 RFX4 ADCYAP1 FOSL1 WNT10A WNT6 PRRX1 KLF4 POU3F1 EMX1 SOX11 ID4 PCDH17 PROX1 NFIA ALX1 HOXB4 VSX2
CYP26A1 BHLHE22 LIN28A NXPH1 DBX1 SALL3 GDF15 LHX3 SP5 SLC12A5 HOOK1 PXDN PGR POLR2D PRDM6 ASIC2
